Set: gamma-aminobutyric acid transport
Species: Homo sapiens
Database: Harmonizome dataset GO Biological Process Annotations 2025
Description: The directed movement of gamma-aminobutyric acid (GABA, 4-aminobutyrate), an amino acid which acts as a neurotransmitter in some organisms, into, out of or within a cell, or between cells, by means of some agent such as a transporter or pore. (Gene Ontology, GO_0015812)
Link: http://amigo.geneontology.org/amigo/term/GO:0015812
Set type: biological process
Association: gene-biological process associations from curated gene annotations
Measurement: association by literature curation

Genes (8):
SLC6A6, SLC6A12, SLC6A11, SLC6A13, SLC6A1, NHERF1, SLC7A14, SLC32A1
